Gene set: Limb reduction defect
Species: Homo sapiens
Database: Enrichr library Rare Diseases AutoRIF Gene Lists
Set type: genes associated with a disease
Resource: https://amp.pharm.mssm.edu/geneshot/

Genes (135):
AQP1, NIPBL, ACE, FHL2, LAMP1, GMPPB, EOGT, DOLK, SFRP1, AAAS, RPS19, BHLHA9, CLDN19, DOCK6, DMD, C4B, HOXD13, SOX6, FLVCR1, NOTCH1, PIP, COG5, HAND2, RSPO2, RAD21,
VIM, PRL, HDAC8, UMOD, C1S, VWF, COIL, LFNG, SGCD, DAG1, SLC12A1, PSD, FGF10, BAD, GLI1, RYR1, SGCA, SGCB, DLL4, SFRP2, GLI3, SLC9A1, FGF4, MYF5, MMP2,
ADM, CAV3, KY, RYR2, PALM, SMC3, SBDS, MAL, FAS, THBS1, C5, TFAP2C, TRAPPC11, SKI, CD34, TFAP2A, DICER1, BAX, CA2, RUNX2, SOX9, BMP2, TBX5, C2, HEY1,
NUMB, LMNA, WDR5, SERPING1, ARHGAP31, BMP4, TNF, MMP9, ARC, SHH, COG7, C1R, ATXN2, GREM1, MOS, FH, MDM2, SGCG, RYR3, RBPJ, DYSF, GFPT1, FKTN, PRKN, TG,
MTHFR, HES7, CLDN16, BCR, PAX3, CAST, ALX4, C7, POMC, AQP2, ANG, AQP4, NRAS, ICAM1, CASR, INHA, DPAGT1, HES1, NGF, MYC, DROSHA, POLE, CAPN3, CD200, ESCO2,
SEM1, TBX3, SMC1A, ETS1, MYOG, OSM, FGF8, FMN1, PTH, TP63
